microRNA set: ADP binding
Species: Homo sapiens
Database: miEAA, miRPathDB GO Molecular function mature

microRNAs (5):
hsa-miR-193b-3p, hsa-miR-197-3p, hsa-miR-324-3p, hsa-miR-484, hsa-miR-23a-3p
